# GO0015662 atpase activity coupled to transmembrane movement of ions phosphorylative mechanism

Organism: Homo sapiens
Source: miEAA, miRWalk GO mature

microRNAs (33):
- hsa-miR-182-5p
- hsa-miR-192-5p
- hsa-miR-769-5p
- hsa-miR-1-3p
- hsa-miR-155-5p
- hsa-miR-92b-3p
- hsa-miR-744-5p
- hsa-miR-122-5p
- hsa-miR-98-5p
- hsa-miR-30a-5p
- hsa-miR-335-5p
- hsa-miR-615-3p
- hsa-miR-16-5p
- hsa-miR-331-3p
- hsa-miR-21-5p
- hsa-miR-590-3p
- hsa-miR-150-5p
- hsa-miR-103a-3p
- hsa-miR-222-3p
- hsa-miR-148b-3p
- hsa-miR-193b-3p
- hsa-miR-9-5p
- hsa-miR-181a-5p
- hsa-miR-20a-5p
- hsa-miR-197-3p
- hsa-miR-92a-3p
- hsa-miR-210-3p
- hsa-miR-423-3p
- hsa-miR-128-3p
- hsa-miR-652-3p
- hsa-miR-18a-3p
- hsa-miR-124-3p
- hsa-miR-484
